Organism: Homo sapiens
Source: Enrichr library lncHUB lncRNA Co-Expression
Set type: genes whose expression correlates most with the named gene across public RNA-seq samples
Resource: https://amp.pharm.mssm.edu/lnchub/

Genes (100):
FAM9B HPX PXMP2 ABCG8 C8B F7 TFR2 RTP3 ASGR1 UGT2B15 SERPINC1 APOH HAAO C8G MST1 HSD17B6 ABCB11 HSD11B1 CYP2C9 ITIH4 PROZ SERPINA4 APOC4 SLC2A2 DAO
THPO PECR SLC22A1 PROC F11 SLCO1B1 SEC16B CYP8B1 ACSM5 FTCD GBP7 F2 F12 CPN2 HPR UGT2B10 OTC AGXT NR1I3 GYS2 SLC10A1 FMO3 ALB SLC13A5 HAO1
PLG AKR1C4 RBP4 ANG ABCB4 AQP9 TEX56P HJV A1BG KLKB1 CFHR1 AOX1 GLYCTK AADAC APCS F13B SARDH ABCG5 UPB1 C8A TTPA AMBP PON1 AGMO PIPOX
ADH6 CYP3A43 GCKR PLGLB1 CCL16 MASP2 ITIH1 SERPIND1 C4BPB ADH4 CFHR4 SPATA31D1 ANGPTL3 SERPINA10 ADH1A IL27 CPB2 A1CF CFHR2 ABCC6 PLGLB2 C6 MAT1A SLC27A5 CYP2C8

Gene set: LINC01744
